GO term: potassium ion binding
Species: Drosophila melanogaster
Database: Gene Ontology annotations
Description: Binding to a potassium ion (K+).
Identifier: GO:0030955
Synonyms: K ion binding
Parent terms: is a alkali metal ion binding
Aspect: molecular function
Evidence codes: IEA electronic annotation

Genes annotated directly: enables, IEA (6):
CG7069, CG12229, CG2964, PyK, CG7362, CG11249
